# Adrenal medulla cancer

Organism: Homo sapiens
Source: Enrichr library Rare Diseases GeneRIF Gene Lists
Set type: genes associated with a disease
Resource: https://www.ncbi.nlm.nih.gov/gene/about-generif

Genes (67):
ADM, ADM2, ALK, ARHGAP36, ARHGEF1, BCL2, BIRC5, BRAF, CARTPT, CDC42, CHGA, CLU, DLK1, EGFR, EPAS1, ESR1, FARP1, FAS, FLT1, FSHR, GHRL, GNAS, IGF1R, IL13RA2, IL6,
ISL1, KDR, KISS1, MAOA, MAP2, MC1R, MIER1, MYCN, NF1, NPY1R, NPY2R, PCSK1, PCSK2, PHOX2A, PHOX2B, POU5F1, PTGS2, RAC1, RET, SCG2, SCG3, SDHAF2, SDHB, SDHC, SDHD,
SLC7A5, SLC7A8, SNAI1, SOD1, SOD2, STMN1, TGFB1, TMEM127, TP73, TWIST1, UCN3, USP10, UTS2, UTS2R, VEGFA, VGF, VHL
